Organism: Danio rerio
Source: Gene Ontology annotations
Aspect: molecular function
Evidence codes: IEA electronic annotation; ISS sequence or structural similarity

Genes annotated directly (1):
- sirt2 (sirtuin 2 (silent mating type information regulation 2, homolog) 2 (S. cerevisiae)): enables, ISS; IEA

GO term: NAD-dependent protein depalmitoylase activity
Catalysis of the reaction: N6-octadecanoyl-L-lysyl-[protein] + NAD+ + H2O = octadecanoyl-ADP-D-ribose + L-lysyl-[protein] + nicotinamide.
Identifier: GO:0140774
Parent terms: is a acyltransferase activity, transferring groups other than amino-acyl groups
